Organism: Xenopus laevis
Source: Gene Ontology annotations
Aspect: molecular function
Evidence codes: IDA direct assay; IEA electronic annotation; ISS sequence or structural similarity

Genes annotated directly (9):
- zar1l2.S (zygote arrest 1 like 2 S homeolog): enables, IDA PMID:36278895
- vps36.L (vacuolar protein sorting 36 homolog L homeolog): enables, IDA (part of bicoid mRNA localization) PMID:17268469
- elavl2.L (ELAV like neuron-specific RNA binding protein 2 L homeolog): enables, IDA PMID:11780632; IDA PMID:16199879; IDA PMID:16930598; IDA PMID:19458392
- zar1.S (zygote arrest 1 S homeolog): enables, IDA PMID:23827238
- zar1l.S (zygote arrest 1 like S homeolog): enables, IDA PMID:22732570
- zar1l.L (zygote arrest 1 like L homeolog): enables, IDA PMID:22732570
- elavl1.S (ELAV like RNA binding protein 1 S homeolog): enables, IDA PMID:19458392; IEA
- igf2bp3.L: enables, IDA PMID:19458392; ISS
- elavl1.L (ELAV like RNA binding protein 1 L homeolog): enables, IDA PMID:11780632; IDA PMID:16199879; IDA PMID:16930598; IDA PMID:17355986; 5 more

Genes annotated directly: enables, ISS (9):
cirbp.L, cirbp.S, dnd1.L, fmr1.L, fmr1.S, igf2bp3.S, rbm24.L, rbm24.S, rc3h1.L

Genes annotated directly: enables, IEA (9):
cpeb1.L cpeb1.S cpeb3.L cpeb3.S cpeb4.L cpeb4.S dazl.L tial1.L tial1.S

Further genes annotated to more specific terms (13):
zfp36l2l.S fxr1.S zfp36l2.L nudt21.L XB5726464.S zfp36l1.S zfp36.L zfp36l2.2.L zfp36l1.L ilf3.S zfp36l2.S fxr1.L ilf3.L

GO term: mRNA 3'-UTR binding
Binding to a 3' untranslated region of an mRNA molecule.
Identifier: GO:0003730
Synonyms: mRNA 3' UTR binding
Parent terms: is a mRNA binding
Child terms with annotated genes: mRNA 3'-UTR AU-rich region binding (19)
